regulation of T cell mediated immune response to tumor cell (GO:0002840)
Rattus norvegicus, miEAA, GO Annotations indirect mature

microRNAs (1):
- rno-miR-141-3p
